Organism: Sus scrofa
Source: Gene Ontology annotations
Aspect: molecular function
Evidence codes: IBA biological aspect of ancestor; IEA electronic annotation

Genes annotated directly (2):
- HFE (homeostatic iron regulator): enables, IEA
- K7GLN3: enables, IBA

GO term: beta-2-microglobulin binding
Binding to beta-2-microglobulin.
Identifier: GO:0030881
Parent terms: is a protein binding
